deUFMylase activity
Homo sapiens, Gene Ontology annotations

A thiol-dependent isopeptidase activity that cleaves UFM1 from a target protein to which it is conjugated.

Identifier: GO:0071567
Synonyms: UFM1 hydrolase activity
Parent terms: is a cysteine-type peptidase activity; is a ubiquitin-like protein peptidase activity
Aspect: molecular function
Evidence codes: IBA biological aspect of ancestor; IDA direct assay; IEA electronic annotation; IMP mutant phenotype

Genes annotated directly (2):
- UFSP1 (UFM1 specific peptidase 1): enables, IDA PMID:35525273; IDA (has input UFC1) PMID:35926457; IBA; IEA
- UFSP2 (UFM1 specific peptidase 2): enables, IMP PMID:25219498; IMP PMID:27926783; IDA (has input RPL26) PMID:31595041; IMP PMID:32160526; 8 more
